Organism: Homo sapiens
Source: Probes & Drugs

Targets (41):
- ALDH1A1 (aldehyde dehydrogenase 1 family member A1): biochemical pActivity 4.4
- ALOX15 (arachidonate 15-lipoxygenase): biochemical pActivity 5.0
- BLM (BLM RecQ like helicase): biochemical pActivity 4.4
- BRCA1 (BRCA1 DNA repair associated): biochemical pActivity 4.7
- CASP1 (caspase 1): biochemical pActivity 5.2
- CASP7 (caspase 7): biochemical pActivity 5.2
- CYP3A4 (cytochrome P450 family 3 subfamily A member 4): biochemical pActivity 5.1
- ERVW-4 (endogenous retrovirus group W member 4): biochemical pActivity 5.69
- FBXO3 (F-box protein 3): biochemical pActivity 6.08
- FFP: biochemical pActivity 4.35
- GLA (galactosidase alpha): biochemical pActivity 4.45
- GRIN1 (glutamate ionotropic receptor NMDA type subunit 1): biochemical pActivity 5.32
- GRIN2A (glutamate ionotropic receptor NMDA type subunit 2A): biochemical pActivity 5.32
- GRIN2B (glutamate ionotropic receptor NMDA type subunit 2B): biochemical pActivity 5.32
- GRIN2C (glutamate ionotropic receptor NMDA type subunit 2C): biochemical pActivity 5.32
- GRIN2D (glutamate ionotropic receptor NMDA type subunit 2D): biochemical pActivity 5.32
- GRIN3A (glutamate ionotropic receptor NMDA type subunit 3A): biochemical pActivity 5.32
- GRIN3B (glutamate ionotropic receptor NMDA type subunit 3B): biochemical pActivity 5.32
- GROL: biochemical pActivity 5.62
- GROS: biochemical pActivity 5.62
- HIF1A (hypoxia inducible factor 1 subunit alpha): biochemical pActivity 4.4
- HPGD (15-hydroxyprostaglandin dehydrogenase): biochemical pActivity 4.45
- HSD17B10 (hydroxysteroid 17-beta dehydrogenase 10): biochemical pActivity 4.7
- HTT (huntingtin): biochemical pActivity 4.75
- KDM4E (lysine demethylase 4E): biochemical pActivity 6.0
- KMT2A (lysine methyltransferase 2A): biochemical pActivity 4.4
- LEF: biochemical pActivity 5.6
- LMNA (lamin A/C): biochemical pActivity 4.65
- MAPK1 (mitogen-activated protein kinase 1): biochemical pActivity 4.6
- MAPT (microtubule associated protein tau): biochemical pActivity 5.35
- MDTK: biochemical pActivity 5.01
- MEN1 (menin 1): biochemical pActivity 4.4
- MITF (melanocyte inducing transcription factor): cellular pActivity 4.82
- NSD2 (nuclear receptor binding SET domain protein 2): biochemical pActivity 6.53
- RECQL (RecQ like helicase): biochemical pActivity 4.47
- RORC (RAR related orphan receptor C): biochemical pActivity 4.95
- TERT (telomerase reverse transcriptase): biochemical pActivity 5.48; cellular pActivity 5.62
- THRB (thyroid hormone receptor beta): biochemical pActivity 4.4
- TP53 (tumor protein p53): biochemical pActivity 5.5
- TSHR (thyroid stimulating hormone receptor): biochemical pActivity 4.5
- TST (thiosulfate sulfurtransferase): biochemical pActivity 6.08

Compound: HOMIDIUM
